# GW441806A

Organism: Homo sapiens
Source: Probes & Drugs

Targets (19):
- HCK (HCK proto-oncogene, Src family tyrosine kinase): inhibitor; biochemical pActivity 6.1
- BMPR1A (bone morphogenetic protein receptor type 1A): inhibitor; biochemical pActivity 5.86
- STK10 (serine/threonine kinase 10): inhibitor; biochemical pActivity 5.69
- RIPK2 (receptor interacting serine/threonine kinase 2): inhibitor; biochemical pActivity 7.74
- ACVR2B (activin A receptor type 2B): inhibitor
- ERBB3 (erb-b2 receptor tyrosine kinase 3): inhibitor; biochemical pActivity 6.76
- EPHA2 (EPH receptor A2): inhibitor; biochemical pActivity 5.88
- PIK3CA (phosphatidylinositol-4,5-bisphosphate 3-kinase catalytic subunit alpha): inhibitor; biochemical pActivity 6.59
- RAF1 (Raf-1 proto-oncogene, serine/threonine kinase): biochemical pActivity 8.4
- EPHB6 (EPH receptor B6): inhibitor; biochemical pActivity 5.78
- SIK2 (salt inducible kinase 2): inhibitor; biochemical pActivity 5.81
- MAP2K5 (mitogen-activated protein kinase kinase 5): inhibitor; biochemical pActivity 5.88
- ABL2 (ABL proto-oncogene 2, non-receptor tyrosine kinase): inhibitor; biochemical pActivity 5.98
- ACVR1 (activin A receptor type 1): inhibitor; biochemical pActivity 7.07
- FYN (FYN proto-oncogene, Src family tyrosine kinase): biochemical pActivity 7.4
- TESK1 (testis associated actin remodelling kinase 1): inhibitor; biochemical pActivity 5.89
- PTK6 (protein tyrosine kinase 6): inhibitor; biochemical pActivity 6.02
- RIPK3 (receptor interacting serine/threonine kinase 3): inhibitor; biochemical pActivity 5.68
- JAK2 (Janus kinase 2): inhibitor; biochemical pActivity 6.41
